cellular response to prostaglandin D stimulus
Mus musculus, Gene Ontology annotations

Any process that results in a change in state or activity of a cell (in terms of movement, secretion, enzyme production, gene expression, etc.) as a result of a prostagladin D stimulus.

Identifier: GO:0071799
Parent terms: is a cellular response to prostaglandin stimulus; is a response to prostaglandin D; is a cellular response to alcohol; is a cellular response to ketone
Aspect: biological process
Evidence codes: IEA electronic annotation; IMP mutant phenotype; ISO sequence orthology

Genes annotated directly (3):
- Ankrd13c (ankyrin repeat domain 13c): involved in, IEA; ISO
- Ptgdr (prostaglandin D receptor): acts upstream of or within, IMP PMID:11562489 | involved in, IEA; ISO
- Ptgfr (prostaglandin F receptor): involved in, IEA; ISO
